Organism: Homo sapiens
Source: Probes & Drugs

Targets (5):
- ACHE (acetylcholinesterase (Yt blood group)): inhibitor; biochemical pActivity 7.64
- ALDH1A1 (aldehyde dehydrogenase 1 family member A1): biochemical pActivity 4.95
- BCHE (butyrylcholinesterase): inhibitor; biochemical pActivity 5.81
- MAPT (microtubule associated protein tau): biochemical pActivity 4.5
- NPC1 (NPC intracellular cholesterol transporter 1): biochemical pActivity 5.04

Compound: PHENSERINE
